# immune system development

Organism: Homo sapiens
Source: miEAA, miRPathDB GO Biological process mature

microRNAs (87):
hsa-miR-1181 hsa-miR-23b-3p hsa-miR-93-5p hsa-miR-101-3p hsa-miR-205-5p hsa-miR-218-5p hsa-miR-34a-5p hsa-miR-23a-3p hsa-miR-9-3p hsa-miR-29a-3p hsa-miR-124-3p hsa-miR-214-3p hsa-miR-223-3p hsa-miR-106b-5p hsa-miR-29b-1-5p hsa-miR-133a-3p hsa-miR-19a-3p hsa-miR-196b-5p hsa-miR-548at-5p hsa-miR-34c-5p hsa-miR-18a-5p hsa-miR-29b-3p hsa-miR-15a-5p hsa-miR-135a-5p hsa-miR-29c-3p
hsa-miR-331-3p hsa-miR-429 hsa-miR-182-5p hsa-miR-378a-3p hsa-miR-150-3p hsa-miR-424-5p hsa-miR-410-3p hsa-miR-30c-5p hsa-miR-494-3p hsa-miR-199a-3p hsa-miR-125b-5p hsa-miR-6789-5p hsa-miR-141-3p hsa-miR-140-5p hsa-miR-128-3p hsa-miR-21-5p hsa-miR-135b-5p hsa-miR-199a-5p hsa-miR-652-3p hsa-miR-20a-5p hsa-miR-449a hsa-miR-1-3p hsa-miR-221-3p hsa-miR-195-5p hsa-miR-148a-3p
hsa-miR-10b-5p hsa-miR-4790-5p hsa-miR-22-3p hsa-miR-320c hsa-miR-130a-3p hsa-miR-125a-5p hsa-miR-152-3p hsa-miR-518a-3p hsa-miR-518c-3p hsa-miR-126-3p hsa-miR-153-3p hsa-miR-200c-3p hsa-miR-200b-3p hsa-miR-17-5p hsa-miR-15b-5p hsa-miR-181a-5p hsa-miR-200a-3p hsa-miR-133b hsa-miR-92a-3p hsa-miR-6126 hsa-miR-34b-5p hsa-miR-139-5p hsa-miR-145-5p hsa-miR-186-5p hsa-miR-9-5p
hsa-miR-497-5p hsa-miR-451a hsa-miR-106a-5p hsa-miR-27b-3p hsa-miR-210-3p hsa-miR-130b-3p hsa-miR-155-5p hsa-miR-92a-1-5p hsa-miR-146a-5p hsa-miR-582-5p hsa-miR-138-5p hsa-miR-27a-3p
